Organism: Danio rerio
Source: Alliance of Genome Resources disease annotations
Evidence codes: IEA electronic annotation

Associated genes (1):
- col9a2 (collagen type IX alpha 2 chain): implicated via orthology, IEA based on COL9A2 (Hsa)

Disease: multiple epiphyseal dysplasia 2
A multiple epiphyseal dysplasia due to collagen 9 anomaly that has material basis in heterozygous mutation in the COL9A2 gene on chromosome 1p34.
Identifier: DOID:0070298
Synonyms: EDM2
Parent terms: is a autosomal dominant disease; is a multiple epiphyseal dysplasia due to collagen 9 anomaly
